Organism: Sus scrofa
Source: Gene Ontology annotations
Aspect: biological process
Evidence codes: IEA electronic annotation

Genes annotated directly (2):
- CCR2 (C-C motif chemokine receptor 2): involved in, IEA
- AGER (advanced glycosylation end-product specific receptor): involved in, IEA

GO term: positive regulation of monocyte extravasation
Any process that activates or increases the frequency, rate or extent of monocyte extravasation.
Identifier: GO:2000439
Parent terms: is a positive regulation of cellular extravasation; is a positive regulation of mononuclear cell migration; is a regulation of monocyte extravasation
Regulates: positively regulates monocyte extravasation
